# PSMD1 (proteasome 26S subunit, non-ATPase 1)

Organism: Homo sapiens
Source: ChIP-Atlas target genes
Method: ChIP-seq peaks within 1 kb of the transcription start site, averaged over public experiments; at most 1,000 genes are listed

Genes ranked by mean peak score (46):
RGPD2, RGPD1, MTRNR2L8, MTRNR2L2, SNX16, CYP4F11, MTRNR2L9, USP17L5, USP17L30, USP17L29, USP17L28, USP17L27, USP17L26, USP17L25, USP17L24, STK32C, LRRC27, ADI1, GBA1, PAXBP1, CASC3, UNK, RAD21, STX6, TARS1,
FBXW7, IFNAR1, BRWD3, DDIT3, POU2F1, ARF4, IRF2BPL, GABRB3, TBC1D5, OSER1, USP22, ZBED11, XRCC5, ROCK1, ACAD9, RPRD2, ZNF384, RCBTB2, UBE2Q1, TSLIG3A, OCIAD1
